cyanate hydratase activity
Pseudomonas aeruginosa PAO1, Gene Ontology annotations

Catalysis of the reaction: cyanate + hydrogencarbonate + 3 H+ = NH4+ + 2 CO2.

Identifier: GO:0008824
Synonyms: cyanase activity; cyanate lyase activity
Parent terms: is a hydro-lyase activity
Aspect: molecular function
Evidence codes: IBA biological aspect of ancestor; IEA electronic annotation

Genes annotated directly (1):
- cynS (cyanate hydratase): enables, IEA; IBA
